# hindlimb morphogenesis

Organism: Homo sapiens
Source: miEAA, miRPathDB GO Biological process mature

microRNAs (2):
hsa-miR-219a-5p hsa-miR-34a-3p
